Organism: Homo sapiens
Source: miEAA, NPInter precursor

microRNAs (1):
- hsa-mir-421

microRNA set: PAXBP1
